# hereditary spastic paraplegia 50

Organism: Homo sapiens
Source: Rat Genome Database disease ontology annotations
Evidence codes: EXP inferred from experiment; IAGP association of genotype and phenotype

A hereditary spastic paraplegia that has material basis in mutation in the AP4M1 gene on chromosome 7q22.1.

Genes annotated directly (2):
- AP4E1 (adaptor related protein complex 4 subunit epsilon 1): IAGP from ClinVar PMID:25741868
- AP4M1 (adaptor related protein complex 4 subunit mu 1): EXP from CTD; IAGP from ClinVar; IAGP from OMIM; 9 more

Identifier: DOID:0110802
Synonyms: adaptor protein complex 4 deficiency; AP-4-associated hereditary spastic paraplegia; AP-4 deficiency syndrome; autosomal recessive spastic paraplegia 50; SPG50
Parent terms: is a autosomal recessive disease; is a spastic quadriplegic cerebral palsy; is a hereditary spastic paraplegia
